Organism: Canis lupus familiaris
Source: Gene Ontology annotations
Aspect: molecular function
Evidence codes: IBA biological aspect of ancestor; IEA electronic annotation

Genes annotated directly (1):
- PPCDC (phosphopantothenoylcysteine decarboxylase): enables, IBA; IEA

Genes annotated directly: enables, IEA (7):
LOC479708, IYD, DUS2, NDUFV1, HAO1, PNPO, HAO2

Genes annotated directly: enables, IEA; IBA (6):
MTRR, NDOR1, NOS1, NOS2, NOS3, POR

GO term: FMN binding
Binding to flavin mono nucleotide. Flavin mono nucleotide (FMN) is the coenzyme or the prosthetic group of various flavoprotein oxidoreductase enzymes.
Identifier: GO:0010181
Synonyms: flavin mononucleotide binding
Parent terms: is a ribonucleotide binding; is a anion binding
